# G95133RI

Organism: Homo sapiens
Source: Harmonizome dataset GlyGen Glycosylated Proteins
Set type: glycan
Association: protein-ligand (chemical) associations curated from protein association studies
Measurement: association by literature curation

Genes (38):
- ITGB1 (integrin subunit beta 1)
- IGF2R (insulin like growth factor 2 receptor)
- LAMP2 (lysosome associated membrane protein 2)
- PTGFRN (prostaglandin F2 receptor inhibitor)
- SCARB2 (scavenger receptor class B member 2)
- TM9SF3 (transmembrane 9 superfamily member 3)
- LAMP1 (lysosome associated membrane protein 1)
- ERBB2 (erb-b2 receptor tyrosine kinase 2)
- SPARC (secreted protein acidic and cysteine rich)
- ST3GAL6 (ST3 beta-galactoside alpha-2,3-sialyltransferase 6)
- TNC (tenascin C)
- CPD (carboxypeptidase D)
- GGTLC1 (gamma-glutamyltransferase light chain 1)
- HP (haptoglobin)
- ALCAM (activated leukocyte cell adhesion molecule)
- ENPP1 (ectonucleotide pyrophosphatase/phosphodiesterase 1)
- SLC3A2 (solute carrier family 3 member 2)
- GGT1 (gamma-glutamyltransferase 1)
- DSG2 (desmoglein 2)
- GOLM1 (golgi membrane protein 1)
- PRELP (proline and arginine rich end leucine rich repeat protein)
- M6PR (mannose-6-phosphate receptor, cation dependent)
- THBS3 (thrombospondin 3)
- FMOD (fibromodulin)
- MATN4 (matrilin 4)
- ECE1 (endothelin converting enzyme 1)
- GGTLC2 (gamma-glutamyltransferase light chain 2)
- PTK7 (protein tyrosine kinase 7 (inactive))
- CD44 (CD44 molecule (IN blood group))
- PLXNB2 (plexin B2)
- PROM2 (prominin 2)
- LNPEP (leucyl and cystinyl aminopeptidase)
- ENTPD2 (ectonucleoside triphosphate diphosphohydrolase 2)
- AZGP1 (alpha-2-glycoprotein 1, zinc-binding)
- ADAM17 (ADAM metallopeptidase domain 17)
- EPCAM (epithelial cell adhesion molecule)
- TINAGL1 (tubulointerstitial nephritis antigen like 1)
- FOLR1 (folate receptor alpha)

Link: https://glygen.org/glycan/G95133RI
